Organism: Homo sapiens
Source: Harmonizome dataset Pathway Commons Protein-Protein Interactions
Set type: interacting protein
Association: protein-protein associations from low-throughput or high-throughput protein-protein interaction data
Measurement: association by data aggregation

Genes (8):
GLI1 GLI2 GLI3 LHX3 LHX4 NRF1 SUFU UBC

Gene list: IFT172
intraflagellar transport 172. This gene encodes a subunit of the intraflagellar transport subcomplex IFT-B. Subcomplexes IFT-A and IFT-B are necessary for ciliary assembly and maintenance. Mutations in this gene have been associated with skeletal ciliopathies, with or without polydactyly, such as such short-rib thoracic dysplasias 1, 9 or 10. [provided by RefSeq, Mar 2014] (NCBI Entrez Gene Database, 26160)
Link: http://www.ncbi.nlm.nih.gov/gene/26160
